Amenorrhea
Homo sapiens, Human Phenotype Ontology gene annotations

Absence of menses for an interval of time equivalent to a total of more than (or equal to) 3 previous cycles or 6 months.

Identifier: HP:0000141
Synonyms: Abnormal absence of menstruation
Parent terms: is a Abnormality of the menstrual cycle
Child terms with annotated genes: Primary amenorrhea (136); Secondary amenorrhea (74)

Genes with this phenotype in their diseases (46):
- AIP (AHR interacting HSP90 co-chaperone): Prolactinoma (ORPHA:2965, very frequent); Pituitary gigantism (ORPHA:99725, frequent)
- AKT1 (AKT serine/threonine kinase 1): Meningioma (ORPHA:2495, frequent)
- ANTXR1 (ANTXR cell adhesion molecule 1): GAPO syndrome (ORPHA:2067, occasional)
- ATRX (ATRX chromatin remodeler): Cushing disease (ORPHA:96253, frequent)
- BAP1 (BRCA1 associated deubiquitinase 1): Meningioma (ORPHA:2495, frequent)
- BMP2 (bone morphogenetic protein 2): hemochromatosis type 1 (OMIM:235200)
- BMP6 (bone morphogenetic protein 6): Symptomatic form of HFE-related hemochromatosis (ORPHA:465508, occasional)
- BRAF (B-Raf proto-oncogene, serine/threonine kinase): Cushing disease (ORPHA:96253, frequent)
- CDH23 (cadherin related 23): Cushing disease (ORPHA:96253, frequent); Prolactinoma (ORPHA:2965, very frequent)
- CDKN1B (cyclin dependent kinase inhibitor 1B): Multiple endocrine neoplasia type 1 (ORPHA:652, occasional)
- CDKN2B (cyclin dependent kinase inhibitor 2B): Multiple endocrine neoplasia type 1 (ORPHA:652, occasional)
- FOXA2 (forkhead box A2): Combined pituitary hormone deficiencies, genetic forms (ORPHA:95494, frequent)
- FOXL2 (forkhead box L2): blepharophimosis, ptosis, and epicanthus inversus syndrome (OMIM:110100, 2/3)
- GLI2 (GLI family zinc finger 2): Combined pituitary hormone deficiencies, genetic forms (ORPHA:95494, frequent)
- HARS2 (histidyl-tRNA synthetase 2, mitochondrial): Perrault syndrome 2 (OMIM:614926, 3/3)
- HESX1 (HESX homeobox 1): Combined pituitary hormone deficiencies, genetic forms (ORPHA:95494, frequent)
- HFE (homeostatic iron regulator): Symptomatic form of HFE-related hemochromatosis (ORPHA:465508, occasional); hemochromatosis type 1 (OMIM:235200)
- HFM1 (helicase for meiosis 1): premature ovarian failure 9 (OMIM:615724, 3/3)
- HJV (hemojuvelin BMP co-receptor): hemochromatosis type 2A (OMIM:602390)
- INSR (insulin receptor): insulin-resistance syndrome type A (OMIM:610549, 1/1)
- LHX4 (LIM homeobox 4): Combined pituitary hormone deficiencies, genetic forms (ORPHA:95494, frequent)
- LIG4 (DNA ligase 4): DNA ligase IV deficiency (OMIM:606593)
- MEN1 (menin 1): Multiple endocrine neoplasia type 1 (ORPHA:652, occasional); Prolactinoma (ORPHA:2965, very frequent); Pituitary gigantism (ORPHA:99725, frequent)
- MSH5 (mutS homolog 5): premature ovarian failure 13 (OMIM:617442, 2/2)
- NF2 (NF2, moesin-ezrin-radixin like (MERLIN) tumor suppressor): Meningioma (ORPHA:2495, frequent)
- NR3C1 (nuclear receptor subfamily 3 group C member 1): Cushing disease (ORPHA:96253, frequent)
- OTX2 (orthodenticle homeobox 2): Combined pituitary hormone deficiencies, genetic forms (ORPHA:95494, frequent)
- PDGFB (platelet derived growth factor subunit B): Meningioma (ORPHA:2495, frequent)
- PIK3CA (phosphatidylinositol-4,5-bisphosphate 3-kinase catalytic subunit alpha): Meningioma (ORPHA:2495, frequent)
- POLG2 (DNA polymerase gamma 2, accessory subunit): mitochondrial dna depletion syndrome 16B (neuroophthalmic type) (OMIM:619425, 1/1)
- POU1F1 (POU class 1 homeobox 1): Combined pituitary hormone deficiencies, genetic forms (ORPHA:95494, frequent)
- PRLR (prolactin receptor): Familial hyperprolactinemia (ORPHA:397685, frequent)
- PROP1 (PROP paired-like homeobox 1): Combined pituitary hormone deficiencies, genetic forms (ORPHA:95494, frequent); Non-acquired panhypopituitarism (ORPHA:90695, frequent)
- SLC29A3 (solute carrier family 29 member 3): H syndrome (ORPHA:168569, occasional)
- SMARCB1 (SWI/SNF related BAF chromatin remodeling complex subunit B1): Meningioma (ORPHA:2495, frequent)
- SMARCE1 (SWI/SNF related BAF chromatin remodeling complex subunit E1): Meningioma (ORPHA:2495, frequent)
- SMO (smoothened, frizzled class receptor): Meningioma (ORPHA:2495, frequent)
- SOX3 (SRY-box transcription factor 3): Non-acquired panhypopituitarism (ORPHA:90695, frequent)
- SUFU (SUFU negative regulator of hedgehog signaling): Meningioma (ORPHA:2495, frequent)
- TERT (telomerase reverse transcriptase): Meningioma (ORPHA:2495, frequent)
- TFR2 (transferrin receptor 2): hemochromatosis type 3 (OMIM:604250); TFR2-related hemochromatosis (ORPHA:225123, occasional)
- TP53 (tumor protein p53): Cushing disease (ORPHA:96253, frequent)
- TRAF7 (TNF receptor associated factor 7): Meningioma (ORPHA:2495, frequent)
- USP48 (ubiquitin specific peptidase 48): Cushing disease (ORPHA:96253, frequent)
- USP8 (ubiquitin specific peptidase 8): Cushing disease (ORPHA:96253, frequent)
- WNT7A (Wnt family member 7A): Fuhrmann syndrome (OMIM:228930)

Genes in whose patients this phenotype was looked for and not seen (2):
- KPNA7 (karyopherin subunit alpha 7): oocyte/zygote/embryo maturation arrest 17 (OMIM:620319, 0/10)
- MOS (MOS proto-oncogene, serine/threonine kinase): oocyte/zygote/embryo maturation arrest 20 (OMIM:620383, 0/3)

Further genes annotated to more specific terms (157):
ANOS1, AR, ARL6, AXL, BBS1, BMP15, BMPR1B, BNC1, BPTF, BRD4, C14orf39, CAV1, CCDC141, CCDC28B, CDON, CHD7, CISD2, CLPP, CPE, CTDP1, CYB5A, CYP17A1, CYP19A1, DAP3, DCAF17,
DCC, DHH, DHX37, DIAPH2, DUSP6, EIF2B1, EIF2B2, EIF2B3, EIF2B4, EMX2, ERAL1, ERCC6, ESR1, ESR2, FANCM, FBXO11, FEZF1, FGF17, FGF8, FGFR1, FIGLA, FLRT3, FSHB, FSHR, GALT,
GATA3, GATA4, GDF9, GNRH1, GNRHR, GPR101, GPR161, HAMP, HDAC8, HERC2, HROB, HS6ST1, HSD17B4, HSF2BP, IL17RD, ITGA8, KASH5, KISS1, KISS1R, LARS2, LEP, LEPR, LHB, LMNA, MAGEL2,
MAP3K1, MAU2, MCM8, MCM9, MEIOB, MGA, MKRN3, MKRN3-AS1, MPV17, MRPS22, MSH4, MSTO1, NDN, NDNF, NHLH2, NIN, NIPBL, NOBOX, NPAP1, NR0B1, NR5A1, NSMF, NUP107, OCA2, PAPSS2,
PCSK1, PEX1, PEX6, PNPLA6, POF1B, POLG, POLR3H, POR, PPARG, PRKAR1A, PROK2, PROKR2, PRORP, PSMC3IP, PSMD12, PWAR1, PWRN1, RAD21, RCBTB1, RNF216, ROBO1, SEMA3A, SEMA3E, SIM1, SMC1A,
SMC3, SMCHD1, SNHG14, SNORD115-1, SNORD116-1, SNRPN, SOHLH1, SOX10, SOX9, SPIDR, SPRY4, SRA1, SRY, STAG3, SYCE1, SYCP2L, TAC3, TACR3, TBL1X, TKT, TP63, TRMT10A, TWNK, VAMP7, WDR11,
WNT4, WRN, WT1, WWOX, YARS1, ZFPM2, ZSWIM7
